Organism: Homo sapiens
Source: Enrichr library Rare Diseases GeneRIF ARCHS4 Predictions
Set type: genes associated with a disease
Resource: https://www.ncbi.nlm.nih.gov/gene/about-generif

Genes (200):
GPR132, RAB5C, TRAF1, MGAT1, CCL3L3, MSC, IL27, SRC, ACSL1, WI2-1896O14.1, CD14, DNAJB2, ADORA2A, HELZ2, PLEKHB1, ABTB2, RAB35, FLVCR2, ABCA2, SIGLEC1, OGFRL1, ARHGEF11, CD163, RNF19B, TRPM2,
PLEKHO2, USF2, TPCN1, PLEKHM2, SDF4, PSAP, MINK1, EHD1, CD274, PIK3R5, TOM1, FCGRT, PLD3, MMP9, CLPTM1, FFAR3, AP1B1, DOCK4, IL1RN, ABCD1, MMP19, OSCAR, TMEM51, ITPK1, MTURN,
GPR84, TTYH2, NFKB1, ZFYVE28, PIM3, CCR5, SCN1B, NPL, C1QA, CTSL, PI4K2A, GPRC5B, IL10, MYO9B, PLEKHO1, MBP, OASL, CD40, SLC43A2, TNF, ARHGEF10L, NDRG2, TRIP10, SLC2A6, AGAP3,
ARL8A, PKD2L1, DAGLA, TOLLIP, AMPD3, ACP5, RNASE1, PTPN1, USP12, TICAM1, IFI30, VSIG4, RALGDS, LILRB2, C1QC, RASSF4, SOD2, CXCL3, DOT1L, SOCS3, NIPAL4, NR1H3, TREM2, EPOP, DHX58,
RGL1, TNFRSF1B, GRN, FAM20C, SEMA6B, IL15RA, LAMP1, TNIP3, CD81, SOCS1, CCRL2, WBP2, CREG1, SLAMF1, MAPKAPK2, UNC93B1, CD68, STAB1, NACC2, NCS1, RAPGEF1, RAB7B, RP11-295K3.1, SLC66A2, PIP5K1C,
NUCB1, KMO, PLAUR, SBNO2, CEBPB, TSC22D4, GM2A, TNFAIP2, DPP7, NFKBIE, KIAA0930, SPHK1, PTGS2, LACTB, SPSB1, BCL3, CLIP2, ACOD1, LGMN, NINJ1, IER3, LILRB4, GAA, NEURL3, IL1B,
INSIG1, GAS7, PPP1R9B, CH507-9B2.1, EMILIN2, MAN2B1, FTL, IGSF8, FOLR2, SLC15A3, SIRPA, TYMP, ABR, ARHGAP31, GPR137B, CLCN7, TPPP, FUCA1, EPB41L3, CTSZ, TNFSF9, GRAMD1A, TMEM63B, PDE4A, TNIP1,
NAPA, CHMP4B, METRNL, LILRB5, PILRA, OGFR, SEPTIN4, GRINA, NFKB2, IRAK2, SERPINB2, SLAMF7, RELB, TAOK2, CTSB, PFKFB3, MOB3C, ICAM1, ZC3H12A, PDGFB, DENND5A, ARHGEF2, ACP2, SQOR, ABHD12

Gene set: Leukoencephalopathy with vanishing white matter
